Organism: Homo sapiens
Source: DisGeNET, all sources
Class: Disease or Syndrome

Score 0.3 or more (4):
NLRP3, MEFV, PSTPIP1, NOD2

Score 0.1 to 0.3 (11):
- EEF1D (eukaryotic translation elongation factor 1 delta)
- UBE2E1 (ubiquitin conjugating enzyme E2 E1)
- SEMA4B (semaphorin 4B)
- PINX1 (PIN2 (TERF1) interacting telomerase inhibitor 1)
- FIRRM (FIGNL1 interacting regulator of recombination and mitosis)
- CSTPP1 (centriolar satellite-associated tubulin polyglutamylase complex regulator 1)
- SUGCT (succinyl-CoA:glutarate-CoA transferase)
- WNT10A (Wnt family member 10A)
- PCNX3 (pecanex 3)
- LYPLAL1-DT (LYPLAL1 divergent transcript)
- ADORA2A-AS1 (ADORA2A antisense RNA 1)

Score below 0.1, mostly text-mined (79):
- TNF (tumor necrosis factor)
- IL1A (interleukin 1 alpha)
- IL1B (interleukin 1 beta)
- AR (androgen receptor)
- TLR2 (toll like receptor 2)
- IL6 (interleukin 6)
- CXCL8 (C-X-C motif chemokine ligand 8)
- IL17A (interleukin 17A)
- PPARG (peroxisome proliferator activated receptor gamma)
- BDNF (brain derived neurotrophic factor)
- DEFB1 (defensin beta 1)
- DEFB4A (defensin beta 4A)
- FOXO1 (forkhead box O1)
- IGF1 (insulin like growth factor 1)
- LEP (leptin)
- LYZ (lysozyme)
- ADIPOQ (adiponectin, C1Q and collagen domain containing)
- DCD (dermcidin)
- SMIM10L2A (small integral membrane protein 10 like 2A)
- SMIM10L2B (small integral membrane protein 10 like 2B)
- DEFB4B (defensin beta 4B)
- ABCD2 (ATP binding cassette subfamily D member 2)
- APOC3 (apolipoprotein C3)
- CALCA (calcitonin related polypeptide alpha)
- CAMP (cathelicidin antimicrobial peptide)
- CD79A (CD79a molecule)
- CHI3L1 (chitinase 3 like 1)
- CRH (corticotropin releasing hormone)
- CYP17A1 (cytochrome P450 family 17 subfamily A member 1)
- CYP19A1 (cytochrome P450 family 19 subfamily A member 1)
- ACE (angiotensin I converting enzyme)
- DNMT1 (DNA methyltransferase 1)
- FOXO3 (forkhead box O3)
- GAST (gastrin)
- GALNS (galactosamine (N-acetyl)-6-sulfatase)
- GPT (glutamic--pyruvic transaminase)
- HSD3B1 (hydroxy-delta-5-steroid dehydrogenase, 3 beta- and steroid delta-isomerase 1)
- HSD17B3 (hydroxysteroid 17-beta dehydrogenase 3)
- IGFBP7 (insulin like growth factor binding protein 7)
- IGHA1 (immunoglobulin heavy constant alpha 1)
- IL1RN (interleukin 1 receptor antagonist)
- IL10 (interleukin 10)
- LCN2 (lipocalin 2)
- LGALS7 (galectin 7)
- LPL (lipoprotein lipase)
- MMP2 (matrix metallopeptidase 2)
- NAP1L2 (nucleosome assembly protein 1 like 2)
- SERPINA1 (serpin family A member 1)
- PLXNA2 (plexin A2)
- PPARD (peroxisome proliferator activated receptor delta)
- PTGS2 (prostaglandin-endoperoxide synthase 2)
- S100A7 (S100 calcium binding protein A7)
- CCL5 (C-C motif chemokine ligand 5)
- SFPQ (splicing factor proline and glutamine rich)
- SOX9 (SRY-box transcription factor 9)
- SREBF1 (sterol regulatory element binding transcription factor 1)
- TIMP2 (TIMP metallopeptidase inhibitor 2)
- TLR4 (toll like receptor 4)
- TNFRSF1B (TNF receptor superfamily member 1B)
- UROD (uroporphyrinogen decarboxylase)
- VDR (vitamin D receptor)
- TNFSF12 (TNF superfamily member 12)
- CD83 (CD83 molecule)
- HDAC9 (histone deacetylase 9)
- SETBP1 (SET binding protein 1)
- ANGPTL3 (angiopoietin like 3)
- APH1A (aph-1A gamma-secretase subunit)
- ANGPTL4 (angiopoietin like 4)
- HDAC8 (histone deacetylase 8)
- RETN (resistin)
- ATOD1 (Dermatitis, atopic)
- PAGR1 (PAXIP1 associated glutamate rich protein 1)
- RNASE7 (ribonuclease A family member 7)
- S100A7A (S100 calcium binding protein A7A)
- TNFSF12-TNFSF13 (TNFSF12-TNFSF13 readthrough)
- LGALS7B (galectin 7B)
- LOC102723407 (immunoglobulin heavy variable 4-38-2-like)
- LOC102724971 (putative V-set and immunoglobulin domain-containing-like protein IGHV4OR15-8)
- ORI6

Disease: Acne Vulgaris
UMLS: C0001144
